Relations of Homo sapiens KANSL3 in curated interaction databases, through Pathway Commons

KANSL3 interacts with ANKMY2 (IntAct/BioGRID) [PMID 28514442, 33961781]; AR (IntAct/BioGRID) [PMID 33640491]; ASH2L (BioGRID) [PMID 24981860]; ATN1 (BioGRID) [PMID 24981860]; BEND3 (BioGRID) [PMID 33961781]; BRD4 (BioGRID) [PMID 32416067]; BUB3 (BioGRID) [PMID 24981860]; CAMK2A (BioGRID) [PMID 33961781]; CAMK2D (IntAct/BioGRID) [PMID 28514442, 33961781]; CNOT2 (IntAct/BioGRID) [PMID 26496610]; CXXC1 (BioGRID) [PMID 24981860]; ELF1 (IntAct/BioGRID) [PMID 35140242]; ELF2 (IntAct/BioGRID) [PMID 35140242]; ELF4 (IntAct/BioGRID) [PMID 35140242]; ESR2 (BioGRID) [PMID 29509190]; FOXK2 (IntAct/BioGRID) [PMID 25609649, 33961781]; H4C1 (BioGRID) [PMID 30804502]; H4C11 (BioGRID) [PMID 30804502]; H4C12 (BioGRID) [PMID 30804502]; H4C13 (BioGRID) [PMID 30804502]; H4C14 (BioGRID) [PMID 30804502]; H4C15 (BioGRID) [PMID 30804502]; H4C16 (BioGRID) [PMID 30804502]; H4C2 (BioGRID) [PMID 30804502]; H4C3 (BioGRID) [PMID 30804502].
KANSL3 interacts with H4C4 (BioGRID) [PMID 30804502]; H4C5 (BioGRID) [PMID 30804502]; H4C6 (BioGRID) [PMID 30804502]; H4C8 (BioGRID) [PMID 30804502]; H4C9 (BioGRID) [PMID 30804502]; HCFC1 (BioGRID) [PMID 24981860, 33961781]; HCFC2 (BioGRID) [PMID 24981860, 33961781]; HDAC2 (BioGRID) [PMID 24981860]; HNF4A (IntAct/BioGRID) [PMID 35140242]; HNRNPL (BioGRID) [PMID 28611215]; JMJD4 (BioGRID) [PMID 33961781]; KANSL1 (BioGRID) [PMID 24981860, 33961781]; KANSL2 (BioGRID) [PMID 24981860, 33961781]; KAT14 (BioGRID) [PMID 24981860]; KAT8 (BioGRID) [PMID 24981860, 33961781]; KDM6A (BioGRID) [PMID 24981860]; KLF16 (IntAct/BioGRID) [PMID 35140242]; KLF8 (IntAct/BioGRID) [PMID 35140242]; KMT2A (BioGRID) [PMID 24981860]; KMT2B (BioGRID) [PMID 24981860]; KMT2C (BioGRID) [PMID 24981860]; L3MBTL2 (BioGRID) [PMID 24981860]; MBIP (BioGRID) [PMID 24981860]; MCRS1 (BioGRID) [PMID 24981860, 33961781]; MED10 (IntAct) [PMID 15175163].
KANSL3 interacts with MED26 (IntAct) [PMID 15175163]; MEN1 (BioGRID) [PMID 24981860]; MGA (BioGRID) [PMID 24981860]; MYB (IntAct/BioGRID) [PMID 35140242]; MYC (IntAct/BioGRID) [PMID 35140242]; NFIX (IntAct/BioGRID) [PMID 35140242]; NFYC (IntAct/BioGRID) [PMID 35140242]; NLE1 (BioGRID) [PMID 37689310]; NR2C2 (BioGRID) [PMID 30463901]; NUP43 (BioGRID) [PMID 37689310]; OGA (BioGRID) [PMID 31881804]; OGT (IntAct/BioGRID) [PMID 27705803, 31881804, 33961781]; PCDHGA9 (BioGRID) [PMID 33961781]; PCGF6 (BioGRID) [PMID 24981860]; PHF20 (IntAct/BioGRID) [PMID 24981860, 28514442, 33961781]; PHF20L1 (BioGRID) [PMID 24981860, 33961781]; PLEC (IntAct) [PMID 30021884]; PML (BioGRID) [PMID 34795231]; POTEF (BioGRID) [PMID 33961781]; PTGES3 (BioGRID) [PMID 33961781]; RAF1 (BioGRID) [PMID 36244648]; RBBP5 (BioGRID) [PMID 24981860]; RERE (BioGRID) [PMID 24981860]; RPL37A (BioGRID) [PMID 24981860]; RPS27A (IntAct/HPRD) [PMID 16169070].
KANSL3 interacts with SAMHD1 (IntAct/BioGRID) [PMID 26496610]; SETD1A (BioGRID) [PMID 24981860]; SETD1B (BioGRID) [PMID 24981860]; SGF29 (BioGRID) [PMID 24981860]; STAT5B (IntAct/BioGRID) [PMID 26496610]; TADA3 (BioGRID) [PMID 24981860]; TERF2IP (BioGRID) [PMID 34079125]; TOP3B (BioGRID) [PMID 35748872]; TRIM25 (BioGRID) [PMID 29117863]; UBA52 (HPRD) [PMID 16169070]; UBB (HPRD) [PMID 16169070]; UBC (HPRD) [PMID 16169070]; UBE2S (BioGRID) [PMID 31881804]; USP9Y (BioGRID) [PMID 33961781]; WDR5 (IntAct/BioGRID) [PMID 24981860, 27705803]; YEATS2 (BioGRID) [PMID 24981860]; YY1 (IntAct/BioGRID) [PMID 35140242]; ZNF608 (BioGRID) [PMID 24981860]; ZNF609 (BioGRID) [PMID 24981860]; ZZZ3 (BioGRID) [PMID 24981860].
KANSL3 is in a complex with HCFC1 (IntAct/CORUM) [PMID 14681455, 20018852, 24244196, 24788516, 25971333]; KANSL1 (IntAct/CORUM) [PMID 14681455, 20018852, 24244196, 24788516, 25971333]; KANSL2 (IntAct/CORUM) [PMID 14681455, 20018852, 24244196, 24788516, 25971333]; KAT8 (IntAct/CORUM) [PMID 14681455, 20018852, 24244196, 24788516, 25971333]; MCRS1 (IntAct/CORUM) [PMID 14681455, 20018852, 24244196, 24788516, 25971333]; OGT (IntAct/CORUM) [PMID 14681455, 20018852, 24244196, 24788516, 25971333]; PHF20 (IntAct/CORUM) [PMID 14681455, 20018852, 24244196, 24788516, 25971333]; WDR5 (IntAct/CORUM) [PMID 14681455, 20018852, 24244196, 24788516, 25971333].